Charcot-Marie-Tooth disease type 1E
Homo sapiens, Rat Genome Database disease ontology annotations

A Charcot-Marie-Tooth disease type 1 that has material basis in autosomal dominant mutation in the peripheral myelin protein-22 gene (PMP22).

Identifier: DOID:0110153
Synonyms: Charcot-Marie-Tooth disease and deafness; Charcot-Marie-Tooth disease-deafness; Charcot-Marie-Tooth disease, demyelinating type 1E; Charcot-Marie-Tooth neuropathy and deafness, autosomal dominant; CMT1E; deafness with Charcot-Marie-Tooth disease
Parent terms: is a Charcot-Marie-Tooth disease type 1; is a autosomal dominant disease; is a sensorineural hearing loss
Evidence codes: EXP inferred from experiment; IAGP association of genotype and phenotype; ISS sequence or structural similarity

Genes annotated directly (2):
- PMP22 (peripheral myelin protein 22): EXP from CTD; IAGP from ClinVar; IAGP from OMIM; 9 more
- PMP2 (peripheral myelin protein 2): IAGP from ClinVar PMID:25741868
